Relations of Saccharomyces cerevisiae PGM1 in curated interaction databases, through Pathway Commons

PGM1 interacts with NAB2 (BioGRID) [PMID 19840948]; PTK2 (BioGRID) [PMID 16319894]; RPN1 (BioGRID) [PMID 18757749]; SSA1 (IntAct) [PMID 19536198]; SSA2 (IntAct) [PMID 16429126, 19536198]; TPK1 (BioGRID) [PMID 16319894].